InterPro Domains 2019
Organism: Homo sapiens
Source: Enrichr
Each entry lists genes whose proteins contain a domain or belong to a family.

PIWIL2, AGO4, AGO2, AGO3, AGO1, PIWIL1 (Argonaute, linker 1 domain)
PGC, REN, PGA4, CTSE, PGA3, CTSD, PGA5 (Aspartic peptidase, N-terminal)
ATXN2L, ATXN2, USP10, PAIP2B, TOB2, PAIP1, GSPT2, PAIP2 (Ataxin-2, C-terminal)
ACOT2, ACOT1, ACOT6, BAAT, ACOT4 (BAAT/Acyl-CoA thioester hydrolase C-terminal)
BAG5, BAG3, BAG4, BAG1, BAG2 (BAG domain)
CHD9, CHD8, CHD7, CHD6, SMARCA2, SMARCA4 (BRK domain)
BROX, RHPN2, RHPN1, RHPN2P1, PTPN23, PDCD6IP (BRO1 domain)
DEFA5, DEFA6, DEFA3, DEFA4, DEFA1, DEFA1B, DEFB4B, DEFB4A (Beta/alpha defensin)
PC, PCCA, MCCC1, ACACB, ACACA (Biotin carboxylase, C-terminal)
PC, PCCA, MCCC1, ACACB, ACACA (Biotin carboxylase-like, N-terminal domain)
PC, PCCA, MCCC1, ACACB, ACACA (Biotin carboxylation domain)
BCKDK, PDK4, PDK1, PDK3, PDK2 (Branched-chain alpha-ketoacid dehydrogenase kinase/Pyruvate dehydrogenase kinase, N-terminal)
IMP4, PPAN, BRIX1, RPF1, RPF2 (Brix domain)
CAP2, CAP1, TBCCD1, RP2, TBCC (C-CAP/cofactor C-like domain)
CAP2, CAP1, TBCCD1, RP2, TBCC (CARP motif)
PPP1R3G, PPP1R3D, PPP1R3C, PPP1R3F, PPP1R3E, PPP1R3B, PPP1R3A (CBM21 (carbohydrate binding type-21) domain)
CHCHD5, NDUFA8, CHCHD4, COX19, CHCHD10, CHCHD1, CHCHD2 (CHCH)
SCAF8, PCF11, RPRD1A, RPRD2, RPRD1B, CHERP, SCAF4, U2SURP (CID domain)
DFFB, DFFA, CIDEB, CIDEC, CIDEA (CIDE-N domain)
TFCP2, TFCP2L1, UBP1, GRHL2, GRHL3, GRHL1 (CP2 transcription factor)
RMND5A, RMND5B, GID8, MAEA, RANBP9, RANBP10 (CRA domain)
RMND5A, RMND5B, GID8, MAEA, RANBP9, RANBP10 (CTLH/CRA C-terminal to LisH motif domain)
CUX2, ONECUT3, SATB1, SATB2, CUX1, ONECUT1, ONECUT2 (CUT domain)
CDH4, CDH3, CDH2, CDH1, CDH13, DSC1, DSC2, DSC3 (Cadherin prodomain)
CADPS2, UNC13C, UNC13A, UNC13B, CADPS (Calcium-dependent secretion activator domain)
CAMSAP1, VAV1, VAV2, CAMSAP2, VAV3, CAMSAP3 (Calmodulin-regulated spectrin-associated protein, CH domain)
PC, CAD, CPS1, PCCA, MCCC1, ACACB, ACACA (Carbamoyl-phosphate synthetase large subunit-like, ATP-binding domain)
GK5, GK3, FGGY, GK, GK2, XYLB (Carbohydrate kinase, FGGY, C-terminal)
GK5, GK3, FGGY, GK, SHPK, GK2, XYLB (Carbohydrate kinase, FGGY, N-terminal)
PKD1, WSCD1, WSCD2, KREMEN2, KREMEN1 (Carbohydrate-binding WSC)
BTD, VNN1, NIT1, VNN2, VNN3P, NIT2, UPB1, NADSYN1 (Carbon-nitrogen hydrolase)
CPA4, CPA3, CPA2, CPA1, CPB2, CPB1, CPA6, CPA5 (Carboxypeptidase, activation peptide)
CTSL, CTSK, CTSH, CTSW, CTSF, CTSV, CTSS (Cathepsin propeptide inhibitor domain (I29))
SLC7A14, SLC7A1, SLC7A2, SLC7A3, SLC7A4 (Cationic amino acid transporter, C-terminal)
CHID1, CHIT1, OVGP1, CHIA, CHI3L2, CHI3L1, CTBS (Chitinase II)
CPT1B, CPT1A, CPT2, CHAT, CROT, CPT1C, CRAT (Choline/carnitine acyltransferase domain)
GNL3L, LSG1, MTG1, NOA1, GNL1, GNL3, GNL2 (Circularly permuted (CP)-type guanine nucleotide-binding (G) domain)
MYO1E, MYO1F, MYO1C, MYO1D, MYO1A, MYO1B, MYO1G, MYO1H (Class I myosin tail homology domain)
MYO1E, MYO1F, MYO1C, MYO1D, MYO1A, MYO1B, MYO1G, MYO1H (Class I myosin, motor domain)
ZNG1F, ZNG1E, ZNG1C, ZNG1B, ZNG1A (CobW/HypB/UreG, nucleotide-binding domain)
